microRNA set: GO0042723 thiamine containing compound metabolic process
Species: Homo sapiens
Database: miEAA, miRWalk GO mature

microRNAs (5):
- hsa-miR-122-5p
- hsa-miR-192-5p
- hsa-miR-215-5p
- hsa-miR-26b-5p
- hsa-miR-98-5p
